Organism: Rattus norvegicus
Source: Gene Ontology annotations
Aspect: biological process
Evidence codes: IEA electronic annotation; IMP mutant phenotype; ISO sequence orthology

Genes annotated directly (5):
- Ednrb (endothelin receptor type B): involved in, IEA; ISO
- Gsk3b (glycogen synthase kinase 3 beta): acts upstream of or within, ISO
- Mir133b (microRNA 133b): acts upstream of or within, ISO
- Nox1 (NADPH oxidase 1): involved in, IMP PMID:25617620
- Tbx6 (T-box transcription factor 6): acts upstream of or within, ISO

Further genes annotated to more specific terms (1):
Bcl11a

GO term: negative regulation of neuron maturation
Any process that stops, prevents, or reduces the frequency, rate or extent of neuron maturation.
Identifier: GO:0014043
Synonyms: down regulation of neuron maturation; down-regulation of neuron maturation; downregulation of neuron maturation
Parent terms: is a regulation of neuron maturation; is a negative regulation of cell maturation
Regulates: negatively regulates neuron maturation
Child terms with annotated genes: negative regulation of neuron remodeling (1)
